Nmda cells, Brain
Homo sapiens, singleCellBase

Papers: Neuronal impact of patient-specific aberrant NRXN1alpha splicing
Tissue: Brain

Markers, PMID 31784728 (2):
- GPRIN2 (G protein regulated inducer of neurite outgrowth 2)
- GRIN1 (glutamate ionotropic receptor NMDA type subunit 1)
